Organism: Homo sapiens
Source: Enrichr library DisGeNET
Set type: genes associated with a disease
Resource: https://www.disgenet.org

Genes (21):
- BDNF (brain derived neurotrophic factor)
- BRINP1 (BMP/retinoic acid inducible neural specific 1)
- CDK5R1 (cyclin dependent kinase 5 regulatory subunit 1)
- CHRNB2 (cholinergic receptor nicotinic beta 2 subunit)
- CREBBP (CREB binding lysine acetyltransferase)
- CSNK1D (casein kinase 1 delta)
- DDC (dopa decarboxylase)
- DRD4 (dopamine receptor D4)
- GIT1 (GIT ArfGAP 1)
- GRIN2B (glutamate ionotropic receptor NMDA type subunit 2B)
- HDAC5 (histone deacetylase 5)
- LGALS3 (galectin 3)
- MECP2 (methyl-CpG binding protein 2)
- NTRK2 (neurotrophic receptor tyrosine kinase 2)
- PER1 (period circadian regulator 1)
- PTCHD1 (patched domain containing 1)
- SLC6A3 (solute carrier family 6 member 3)
- SNAP25 (synaptosome associated protein 25)
- TACR1 (tachykinin receptor 1)
- THRB (thyroid hormone receptor beta)
- VEGFA (vascular endothelial growth factor A)

Gene set: Other specified manifestations of hyperkinetic syndrome
